Set: autoimmune lymphoproliferative syndrome
Species: Homo sapiens
Database: Harmonizome dataset DISEASES Text-mining Gene-Disease Association Evidence Scores
Description: A hypersensitivity reaction type IV disease that is an inherited disorder in which the body cannot properly regulate the number of immune system cells (lymphocytes). It is characterized by the production of an abnormally large number of lymphocytes. Accumulation of excess lymphocytes results in enlargement of the lymph nodes, the liver, and the spleen. (Human Disease Ontology, DOID_6688)
Set type: disease
Association: gene-disease associations from automated text-mining of biomedical literature
Measurement: association by text-mining

Genes (48):
- CASP10 (caspase 10)
- FASLG (Fas ligand)
- NT5C (5', 3'-nucleotidase, cytosolic)
- CD4 (CD4 molecule)
- SH2D1A (SH2 domain containing 1A)
- TRAC (T cell receptor alpha constant)
- FADD (Fas associated via death domain)
- FAS (Fas cell surface death receptor)
- CASP8 (caspase 8)
- PRF1 (perforin 1)
- PRKCD (protein kinase C delta)
- UNC13D (unc-13 homolog D)
- IL10 (interleukin 10)
- SHKBP1 (SH3KBP1 binding protein 1)
- B3GAT1 (beta-1,3-glucuronyltransferase 1)
- KLRG1 (killer cell lectin like receptor G1)
- FOXP3 (forkhead box P3)
- EOMES (eomesodermin)
- CD28 (CD28 molecule)
- TNFRSF1A (TNF receptor superfamily member 1A)
- AIRE (autoimmune regulator)
- CD5 (CD5 molecule)
- BCL2L11 (BCL2 like 11)
- GADD45G (growth arrest and DNA damage inducible gamma)
- NRAS (NRAS proto-oncogene, GTPase)
- HRAS (HRas proto-oncogene, GTPase)
- TCN1 (transcobalamin 1)
- CD8A (CD8 subunit alpha)
- KRAS (KRas proto-oncogene, GTPase)
- GADD45B (growth arrest and DNA damage inducible beta)
- ITK (IL2 inducible T cell kinase)
- TNFRSF25 (TNF receptor superfamily member 25)
- RAB27A (RAB27A, member RAS oncogene family)
- MADCAM1 (mucosal vascular addressin cell adhesion molecule 1)
- SPP1 (secreted phosphoprotein 1)
- NCAM1 (neural cell adhesion molecule 1)
- CD27 (CD27 molecule)
- CD8B (CD8 subunit beta)
- NAIP (NLR family apoptosis inhibitory protein)
- SLC35B2 (solute carrier family 35 member B2)
- C1R (complement C1r)
- BCL10 (BCL10 immune signaling adaptor)
- CD177 (CD177 molecule)
- IL2 (interleukin 2)
- CCL21 (C-C motif chemokine ligand 21)
- BIRC2 (baculoviral IAP repeat containing 2)
- GADD45A (growth arrest and DNA damage inducible alpha)
- EIF4E (eukaryotic translation initiation factor 4E)
